Organism: Homo sapiens
Source: miEAA, NPInter mature

microRNAs (21):
hsa-miR-148b-3p, hsa-miR-874-3p, hsa-miR-625-3p, hsa-miR-130b-3p, hsa-miR-106a-3p, hsa-miR-296-3p, hsa-miR-18a-3p, hsa-miR-1-3p, hsa-miR-28-3p, hsa-miR-152-3p, hsa-miR-301a-3p, hsa-miR-130a-3p, hsa-miR-301b-3p, hsa-miR-613, hsa-miR-148a-3p, hsa-miR-146b-3p, hsa-miR-1324, hsa-miR-454-3p, hsa-miR-206, hsa-miR-1253, hsa-miR-637

microRNA set: CD276
